Phenotype: Non-convulsive status epilepticus without coma
Species: Homo sapiens
Database: Human Phenotype Ontology gene annotations
Description: A type of status epilepticus without prominent motor symptoms in the absence of coma.
Identifier: HP:0032671
Parent terms: is a Status epilepticus without prominent motor symptoms
Child terms with annotated genes: Generalized non-convulsive status epilepticus without coma (18)

Genes with this phenotype in their diseases (3):
- GRIN2A (glutamate ionotropic receptor NMDA type subunit 2A): Landau-Kleffner syndrome (ORPHA:98818, occasional)
- KLHL20 (kelch like family member 20): neurodevelopmental disorder with early-onset seizures, facial dysmorphism, and behavioral abnormalities (OMIM:621390, 1/1)
- ODC1 (ornithine decarboxylase 1): Global developmental delay-alopecia-macrocephaly-facial dysmorphism-structural brain anomalies syndrome (ORPHA:544488, occasional)

Further genes annotated to more specific terms (18):
ADGRV1, CDKN1B, CDKN2B, CPA6, DNM1, FGF13, GABRD, GABRG2, HCN1, MEN1, POLG, PRRT2, SCN1A, SCN1B, SCN2A, SCN9A, SLC32A1, STX1B
